Organism: Rattus norvegicus
Source: Rat Genome Database disease ontology annotations
Evidence codes: ISO sequence orthology

Genes annotated directly (1):
- Cd79a (CD79a molecule): ISO from OMIM; ISO from ClinVar PMID:10525050

Disease: agammaglobulinemia 3
An agammaglobulinemia that has material basis in homozygous mutation in the CD79A gene on chromosome 19q13.2.
Identifier: DOID:0081137
Synonyms: Agammaglobulinemia 3, Autosomal Recessive; AGAMMAGLOBULINEMIA, AUTOSOMAL RECESSIVE, DUE TO CD79A DEFECT; AGM3; CD79A-RELATED CONDITION
Parent terms: is a autosomal recessive disease; is a agammaglobulinemia
